HMSN Type V
Homo sapiens, DisGeNET, all sources

UMLS: C4721916
Class: Disease or Syndrome

Score 0.3 or more (5):
MFN2, CYP7B1, TECPR2, PQBP1, PNPLA6

Score below 0.1, mostly text-mined (2):
MAD2L1BP KIF1B
